Organism: Sus scrofa
Source: Gene Ontology annotations
Aspect: molecular function
Evidence codes: IEA electronic annotation; ISS sequence or structural similarity

Genes annotated directly (4):
- HK1: enables, IEA
- HK2: enables, IEA; ISS
- HKDC1: enables, IEA
- HK3: enables, IEA

GO term: hexokinase activity
Catalysis of the reaction: ATP + D-hexose = ADP + D-hexose 6-phosphate.
Identifier: GO:0004396
Parent terms: is a phosphotransferase activity, alcohol group as acceptor; is a carbohydrate kinase activity
Child terms with annotated genes: glucokinase activity (4); fructokinase activity (4); mannokinase activity (2)
